Gene set: histone h3 acetylation
Species: Homo sapiens
Database: Harmonizome dataset GO Biological Process Annotations 2015
Description: The modification of histone H3 by the addition of an acetyl group. (Gene Ontology, GO_0043966)
Link: http://amigo.geneontology.org/amigo/term/GO:0043966
Set type: biological process

Genes (47):
BRCA2, BRD1, BRD4, BRPF1, BRPF3, CRTC2, DR1, ELP3, ELP4, ING4, ING5, IRF4, JADE1, JADE2, JADE3, KAT14, KAT2A, KAT2B, KAT6A, KAT6B, KAT7, LDB1, LEF1, MAP3K7, MBIP,
MEAF6, MYOD1, PER1, POLE3, POLE4, SAP130, SGF29, SMARCA4, SPI1, SUPT3H, SUPT7L, TADA1, TADA2A, TADA3, TAF10, TAF5L, TAF6L, TAF9, TCF3, TRIM16, WDR5, YEATS2
